# KDM5A (lysine demethylase 5A) (part 3 of 3)

Organism: Homo sapiens
Source: TFLink, small- and large-scale evidence

Targets, continued:
RGL2, RGMB, RGP1, RGR, RGS12, RGS14, RGS2, RGS3, RGS5, RHBDD1, RHBDD3, RHBDF1, RHCE, RHEBL1, RHNO1, RHOA, RHOC, RHOD, RHOT1, RHOT2, RHPN1, RIBC1, RIC1, RIC3, RIC8A,
RIC8B, RICTOR, RIDA, RIF1, RIGI, RILPL1, RILPL2, RIMOC1, RIMS4, RING1, RINT1, RIOK1, RIOK2, RIOK3, RIOX1, RIPOR1, RITA1, RLF, RLIG1, RLIM, RMC1, RMDN1, RMDN3, RMI1, RMI2,
RMND1, RMND5B, RMP64, RNASE11, RNASEH1, RNASEH2A, RNASEH2B, RNASEH2C, RNASEK, RNASEK-C17orf49, RNASEL, RND1, RNF10, RNF103, RNF111, RNF113A, RNF114, RNF115, RNF121, RNF123, RNF126, RNF130, RNF138, RNF139, RNF141,
RNF144A, RNF146, RNF151, RNF157, RNF166, RNF167, RNF168, RNF180, RNF181, RNF185, RNF187, RNF20, RNF208, RNF214, RNF215, RNF216, RNF220, RNF25, RNF26, RNF31, RNF34, RNF38, RNF4, RNF40, RNF43,
RNF6, RNF7, RNF8, RNFT1, RNFT2, RNGTT, RNH1, RNMT, RNPC3, RNPEP, RNPS1, RO60, ROGDI, ROMO1, RP9, RPA1, RPA2, RPA3, RPAIN, RPAP1, RPAP3, RPE, RPF1, RPF2, RPGR,
RPGRIP1L, RPIA, RPL10, RPL10A, RPL11, RPL12, RPL13, RPL13A, RPL14, RPL15, RPL17, RPL17-C18orf32, RPL18, RPL18A, RPL19, RPL21, RPL22, RPL22L1, RPL23, RPL23A, RPL24, RPL26, RPL26L1, RPL27, RPL27A,
RPL28, RPL29, RPL3, RPL30, RPL31, RPL32, RPL34, RPL35, RPL35A, RPL36, RPL36A, RPL36A-HNRNPH2, RPL36AL, RPL37, RPL37A, RPL38, RPL39, RPL39L, RPL3L, RPL4, RPL41, RPL5, RPL6, RPL7, RPL7A,
RPL7L1, RPL8, RPL9, RPLP0, RPLP1, RPLP2, RPN1, RPN2, RPP14, RPP21, RPP30, RPP38, RPP40, RPRD1B, RPRD2, RPS10, RPS10-NUDT3, RPS11, RPS12, RPS13, RPS14, RPS15, RPS15A, RPS16, RPS17,
RPS18, RPS19, RPS19BP1, RPS2, RPS20, RPS21, RPS23, RPS24, RPS25, RPS26, RPS27, RPS27A, RPS27L, RPS28, RPS29, RPS3, RPS3A, RPS5, RPS6, RPS6KB1, RPS6KB2, RPS6KC1, RPS6KL1, RPS7, RPS8,
RPS9, RPSA, RPTOR, RPUSD1, RPUSD2, RPUSD4, RRAGA, RRAGB, RRAGC, RRAS, RRAS2, RREB1, RRM1, RRM2, RRM2B, RRN3, RRP1, RRP12, RRP15, RRP1B, RRP36, RRP7A, RRP8, RRP9, RRS1,
RSAD1, RSBN1, RSBN1L, RSF1, RSL1D1, RSL24D1, RSPH1, RSPH3, RSPH4A, RSPRY1, RSRC1, RSRC2, RSRP1, RSU1, RTCA, RTCB, RTEL1, RTEL1-TNFRSF6B, RTF1, RTF2, RTKN, RTKN2, RTL10, RTL5, RTL8B,
RTL8C, RTN3, RTN4IP1, RTRAF, RTTN, RUBCN, RUFY1, RUFY2, RUNDC1, RUNX1, RUSC1, RUSF1, RUVBL1, RUVBL2, RWDD1, RWDD2A, RWDD2B, RWDD3, RWDD4, RXRB, RXYLT1, RYK, S100A11, S100A16, S100A2,
S100PBP, SAAL1, SAC3D1, SACK1D, SACK1E, SACK1G, SACK1H, SACM1L, SAE1, SAFB, SAFB2, SALL3, SAMD10, SAMD12, SAMD15, SAMD4A, SAMD4B, SAMM50, SAMSN1, SAMTOR, SAP130, SAP18, SAP30, SAP30BP, SAP30L,
SAPCD2, SAR1A, SAR1B, SARAF, SARNP, SARS1, SARS2, SART1, SART3, SASS6, SATB2, SAV1, SAXO1, SAXO2, SAXO6, SBDS, SBF2, SBNO1, SBNO2, SBSPON, SC5D, SCAF1, SCAF11, SCAF4, SCAF8,
SCAI, SCAMP1, SCAMP2, SCAMP3, SCAMP4, SCAND1, SCAND3, SCAP, SCARA5, SCARB1, SCFD1, SCFD2, SCG5, SCGB2A1, SCGB2B2, SCGB3A1, SCHIP1, SCIN, SCLT1, SCLY, SCML2, SCN4B, SCNM1, SCO1, SCO2,
SCOC, SCP2, SCRIB, SCRN2, SCRN3, SCYL1, SCYL3, SDAD1, SDCBP2, SDCCAG8, SDE2, SDF2, SDF2L1, SDF4, SDHA, SDHAF1, SDHAF2, SDHAF3, SDHAF4, SDHB, SDHC, SDHD, SDR39U1, SDR42E1, SDSL,
SEC11A, SEC11C, SEC13, SEC14L1, SEC14L5, SEC16A, SEC16B, SEC22A, SEC22B, SEC22C, SEC23A, SEC23B, SEC23IP, SEC24A, SEC24B, SEC24C, SEC31A, SEC61A1, SEC61B, SEC61G, SEC62, SEC63, SECISBP2, SECISBP2L, SEH1L,
SEL1L, SELENOF, SELENOH, SELENOI, SELENOK, SELENOM, SELENOO, SELENOS, SELL, SELP, SEM1, SEMA3B, SEMA3F, SEMA4A, SEMA4B, SEMA6C, SENP1, SENP2, SENP3, SENP3-EIF4A1, SENP5, SENP7, SENP8, SEPHS1, SEPHS2,
SEPSECS, SEPTIN1, SEPTIN11, SEPTIN2, SEPTIN4, SEPTIN7, SERAC1, SERBP1, SERGEF, SERINC1, SERINC3, SERINC4, SERINC5, SERP1, SERPINB8, SERPINE2, SERPINH1, SERPINI1, SERTAD2, SERTAD3, SESN1, SESN2, SET, SETD1A, SETD2,
SETD3, SETD4, SETD5, SETD6, SETDB1, SETDB2, SETMAR, SETX, SF1, SF3A1, SF3A2, SF3A3, SF3B1, SF3B2, SF3B3, SF3B4, SF3B5, SF3B6, SFI1, SFMBT2, SFR1, SFSWAP, SFT2D1, SFT2D2, SFT2D3,
SFXN1, SFXN5, SGF29, SGK3, SGMS1, SGO1, SGO2, SGSM2, SGSM3, SGTA, SH2B1, SH2D6, SH2D7, SH3BGR, SH3BGRL2, SH3BP1, SH3BP2, SH3BP5L, SH3GL1, SH3GLB2, SH3YL1, SHARPIN, SHB, SHC1, SHC4,
SHCBP1, SHE, SHISA5, SHLD1, SHLD3, SHMT1, SHMT2, SHOC1, SHOC2, SHPK, SHPRH, SHQ1, SIAH2, SIDT2, SIGMAR1, SIK2, SIKE1, SIL1, SIPA1L1, SIPA1L3, SIRAL1, SIRAL2, SIRT1, SIRT2, SIRT3,
SIRT4, SIRT5, SIRT6, SIRT7, SIVA1, SIX2, SKA1, SKA2, SKA3, SKAP2, SKIC2, SKIC3, SKIC8, SKP1, SKP2, SLBP, SLC10A7, SLC12A1, SLC12A2, SLC12A6, SLC12A9, SLC15A4, SLC15A5, SLC16A1, SLC16A11,
SLC17A5, SLC19A1, SLC20A2, SLC22A15, SLC22A31, SLC24A1, SLC25A1, SLC25A11, SLC25A12, SLC25A13, SLC25A14, SLC25A15, SLC25A16, SLC25A19, SLC25A20, SLC25A21, SLC25A25, SLC25A26, SLC25A27, SLC25A28, SLC25A29, SLC25A3, SLC25A32, SLC25A36, SLC25A37,
SLC25A38, SLC25A39, SLC25A4, SLC25A40, SLC25A42, SLC25A44, SLC25A45, SLC25A46, SLC25A5, SLC25A51, SLC25A53, SLC26A4, SLC26A6, SLC26A7, SLC27A1, SLC27A4, SLC27A5, SLC29A4, SLC2A11, SLC2A4, SLC2A6, SLC30A5, SLC30A6, SLC30A7, SLC30A9,
SLC31A1, SLC31A2, SLC33A1, SLC33A2, SLC35A1, SLC35A2, SLC35A3, SLC35A4, SLC35A5, SLC35B1, SLC35B2, SLC35B3, SLC35B4, SLC35D1, SLC35D4, SLC35E1, SLC35E3, SLC35F5, SLC35F6, SLC35G1, SLC35H1, SLC36A1, SLC37A1, SLC37A3, SLC38A1,
SLC38A10, SLC38A12, SLC38A2, SLC38A6, SLC38A7, SLC38A9, SLC39A1, SLC39A11, SLC39A13, SLC39A3, SLC39A6, SLC39A7, SLC39A9, SLC3A2, SLC43A1, SLC44A1, SLC44A2, SLC44A4, SLC45A3, SLC45A4, SLC46A3, SLC48A1, SLC49A4, SLC4A1AP, SLC4A2,
SLC4A8, SLC52A2, SLC52A3, SLC5A6, SLC5A9, SLC60A1, SLC60A2, SLC61A1, SLC66A1, SLC67A2, SLC68A1, SLC71A1, SLC71A2, SLC71A3P, SLC75A1, SLC7A5, SLC7A6, SLC7A6OS, SLC7A7, SLC9A1, SLC9A6, SLC9A7, SLC9A8, SLC9B1, SLC9D1,
SLCO2A1, SLCO3A1, SLF1, SLFN5, SLIRP, SLIRP-OT1, SLIT2, SLK, SLMAP, SLTM, SLU7, SLX4, SLX4IP, SLX9, SMAD2, SMAD4, SMAD5, SMARCA4, SMARCAD1, SMARCAL1, SMARCC1, SMARCD1, SMARCD2, SMARCE1, SMC1A,
SMC2, SMC4, SMC5, SMC6, SMCHD1, SMCR8, SMG1, SMG5, SMG6, SMG7, SMG8, SMG9, SMIM12, SMIM13, SMIM14, SMIM15, SMIM19, SMIM20, SMIM22, SMIM26, SMIM29, SMIM30, SMIM7, SMIM8, SMNDC1,
SMOX, SMPD1, SMPD3, SMPD4, SMU1, SMUG1, SMURF2, SMYD2, SMYD3, SMYD4, SMYD5, SNAP23, SNAP29, SNAP47, SNAP91, SNAPC1, SNAPC2, SNAPC3, SNAPC4, SNAPC5, SNAPIN, SNCA, SND1, SNF8, SNIP1,
SNORC, SNRK, SNRNP200, SNRNP25, SNRNP27, SNRNP35, SNRNP40, SNRNP48, SNRNP70, SNRPA, SNRPA1, SNRPB, SNRPB2, SNRPC, SNRPD1, SNRPD2, SNRPD3, SNRPE, SNRPF, SNRPG, SNTG2, SNU13, SNUPN, SNW1, SNX1,
SNX11, SNX12, SNX13, SNX15, SNX16, SNX17, SNX18, SNX19, SNX2, SNX21, SNX25, SNX27, SNX29, SNX3, SNX30, SNX31, SNX33, SNX4, SNX5, SNX8, SNX9, SOAT1, SOCS1, SOCS4, SOCS5,
SOCS7, SOD2, SON, SORBS3, SOS1, SOX12, SOX13, SOX6, SOX7, SP1, SP140L, SP2, SP3, SP4, SP7, SPA17, SPACA5, SPACA6, SPACA9, SPAG1, SPAG16, SPAG4, SPAG5, SPAG7, SPAG8,
SPAG9, SPANXB1, SPARC, SPART, SPAST, SPATA13, SPATA17, SPATA2, SPATA20, SPATA2L, SPATA33, SPATA7, SPC24, SPC25, SPCS1, SPCS2, SPCS3, SPDL1, SPECC1, SPECC1L, SPEF1, SPEF2, SPEN, SPG11, SPG21,
SPG7, SPHK2, SPICE1, SPIN1, SPIN2B, SPINK5, SPINK8, SPINT1, SPINT2, SPIRE2, SPNS1, SPOUT1, SPPL2A, SPPL2B, SPRED1, SPRED2, SPRED3, SPRING, SPRTN, SPRY1, SPRY2, SPRYD4, SPRYD7, SPSB3, SPTLC1,
SPTSSB, SPTY2D1, SRA1, SRBD1, SRCAP, SRCIN1, SRD5A1, SRD5A3, SREK1, SREK1IP1, SRF, SRFBP1, SRGAP1, SRGAP3, SRM, SRP14, SRP19, SRP54, SRP68, SRP72, SRP9, SRPRA, SRPRB, SRR, SRRD,
SRRM1, SRRM2, SRRM3, SRRM5, SRRT, SRSF1, SRSF10, SRSF11, SRSF2, SRSF3, SRSF4, SRSF5, SRSF6, SRSF9, SS18L1, SS18L2, SSBP1, SSBP2, SSBP3, SSBP4, SSC4D, SSNA1, SSR2, SSR3, SSR4,
SSRP1, SSU72, SSX2IP, ST13, ST20, ST3GAL1, ST3GAL2, ST3GAL3, ST3GAL5, ST7, ST7L, STAG1, STAG2, STAM, STAM2, STAP2, STARD10, STARD3, STARD3NL, STARD7, STAT1, STAT2, STAT3, STAT5A, STAT6,
STAU1, STEEP1, STIL, STIM1, STIM2, STIMATE, STIMATE-MUSTN1, STIP1, STK10, STK11, STK11IP, STK16, STK25, STK3, STK32C, STK35, STK36, STK38, STK4, STK40, STKLD1, STMN1, STMN3, STMP1, STN1,
STOML1, STOML2, STON1, STON2, STOX1, STPG1, STPG2, STRADA, STRADB, STRAP, STRIP1, STRN, STRN3, STT3A, STT3B, STX10, STX16, STX16-NPEPL1, STX18, STX1A, STX1B, STX4, STX6, STX8, STXBP4,
STYK1, STYX, STYXL1, SUCLA2, SUCLG1, SUCO, SUDS3, SUFU, SUGCT, SUGP1, SUGP2, SUGT1, SULF2, SULT6B1, SUMF1, SUMF2, SUMO1, SUMO2, SUMO3, SUMO4, SUN2, SUOX, SUPT16H, SUPT20H, SUPT4H1,
SUPT5H, SUPT6H, SUPT7L, SUPV3L1, SURF1, SURF2, SURF6, SUV39H2, SV2B, SVIL, SVOP, SWI5, SWSAP1, SWT1, SYAP1, SYCE2, SYCE3, SYF2, SYMPK, SYN2, SYNE1, SYNE2, SYNGAP1, SYNJ1, SYNJ2,
SYNJ2BP, SYNJ2BP-COX16, SYNRG, SYP, SYS1, SYS1-DBNDD2, SYT12, SYT3, SYTL1, SYVN1, SZRD1, SZT2, TAB1, TAB2, TAB3, TACC1, TACC3, TACO1, TADA1, TADA2B, TADA3, TAF1, TAF10, TAF11, TAF12,
TAF13, TAF1A, TAF1B, TAF1C, TAF1D, TAF2, TAF3, TAF4, TAF5, TAF5L, TAF6, TAF6L, TAF7, TAF8, TAF9, TAF9B, TAFA1, TAFA2, TAFAZZIN, TAGLN3, TALDO1, TAMM41, TANGO6, TANK, TAOK1,
TAOK2, TAOK3, TARBP1, TARBP2, TARDBP, TARS1, TARS2, TAS1R1, TAS2R14, TASOR2, TASP1, TATDN1, TATDN3, TAX1BP3, TBC1D1, TBC1D10B, TBC1D12, TBC1D13, TBC1D14, TBC1D15, TBC1D16, TBC1D17, TBC1D19, TBC1D2, TBC1D22A,
TBC1D22B, TBC1D23, TBC1D24, TBC1D29P, TBC1D2B, TBC1D31, TBC1D32, TBC1D4, TBC1D7, TBC1D8, TBC1D8B, TBC1D9B, TBCB, TBCC, TBCCD1, TBCD, TBCE, TBCEL, TBCK, TBK1, TBL2, TBL3, TBP, TBPL1, TBX2,
TBX3, TBX6, TCAF1, TCAIM, TCEA1, TCEA2, TCEAL1, TCEAL4, TCEAL8, TCEANC, TCEANC2, TCERG1, TCF12, TCF19, TCF25, TCF3, TCF4, TCHP, TCN2, TCOF1, TCP1, TCP11L1, TCTA, TCTN1, TCTN2,
TCTN3, TDG, TDP1, TDP2, TDRD3, TDRD5, TDRKH, TEAD3, TECPR1, TECPR2, TEDC1, TEDC2, TEFM, TEKT1, TELO2, TEN1, TENT2, TENT4A, TEP1, TEPSIN, TERF1, TERF2, TERF2IP, TESK2, TET2,
TEX10, TEX14, TEX2, TEX22, TEX261, TEX30, TEX38, TEX9, TFAM, TFAP2A, TFAP2C, TFB1M, TFB2M, TFCP2, TFDP1, TFDP2, TFEB, TFG, TFIP11, TFPT, TFRC, TGDS, TGFA, TGFB2, TGIF1,
TGIF2-RAB5IF, TGOLN2, TGS1, THADA, THAP1, THAP10, THAP11, THAP12, THAP2, THAP3, THAP4, THAP5, THAP6, THAP7, THAP8, THAP9, THBD, THBS3, THBS4, THEM4, THEM5, THEM6, THG1L, THNSL2, THOC1,
THOC2, THOC3, THOC5, THOC6, THOC7, THOP1, THRAP3, THSD4, THSD8, THTPA, THUMPD1, THUMPD2, THUMPD3, THYN1, TIA1, TIAL1, TICAM2, TICRR, TIFA, TIGAR, TIGD1, TIGD4, TIGD5, TIGD6, TIGD7,
TIMELESS, TIMM10, TIMM10B, TIMM13, TIMM17A, TIMM17B, TIMM21, TIMM22, TIMM23, TIMM23B, TIMM29, TIMM44, TIMM50, TIMM8A, TIMM8B, TIMM9, TIMMDC1, TINAGL1, TINF2, TIPE2, TIPIN, TIPRL, TIRAP, TJAP1, TK1,
TK2, TKFC, TKTL1, TLCD1, TLCD3B, TLCD4-RWDD3, TLE1, TLE2, TLE5, TLE6, TLK1, TLN1, TLN2, TLNRD1, TM2D1, TM2D2, TM2D3, TM7SF3, TM9SF1, TM9SF3, TM9SF4, TMA16, TMA7, TMBIM4, TMBIM6,
TMC4, TMCC2, TMCO1, TMCO4, TMCO6, TMED1, TMED10, TMED2, TMED3, TMED4, TMED5, TMED7, TMED8, TMED9, TMEM101, TMEM102, TMEM106B, TMEM107, TMEM108, TMEM109, TMEM11, TMEM115, TMEM116, TMEM120A, TMEM120B,
TMEM126A, TMEM126B, TMEM127, TMEM128, TMEM129, TMEM131, TMEM131L, TMEM132A, TMEM134, TMEM135, TMEM138, TMEM141, TMEM147, TMEM14B, TMEM14C, TMEM150A, TMEM160, TMEM161A, TMEM161B, TMEM165, TMEM167A, TMEM167B, TMEM168, TMEM170A, TMEM175,
TMEM177, TMEM179B, TMEM18, TMEM182, TMEM183A, TMEM184C, TMEM186, TMEM187, TMEM192, TMEM198, TMEM203, TMEM208, TMEM209, TMEM210, TMEM212, TMEM214, TMEM216, TMEM217, TMEM218, TMEM222, TMEM223, TMEM230, TMEM231, TMEM232, TMEM234,
TMEM237, TMEM238, TMEM242, TMEM243, TMEM245, TMEM248, TMEM25, TMEM250, TMEM254, TMEM256, TMEM256-PLSCR3, TMEM258, TMEM259, TMEM260, TMEM267, TMEM33, TMEM38A, TMEM39A, TMEM39B, TMEM41A, TMEM41B, TMEM42, TMEM43, TMEM44, TMEM50A,
TMEM50B, TMEM51, TMEM59, TMEM60, TMEM63A, TMEM67, TMEM68, TMEM69, TMEM70, TMEM79, TMEM82, TMEM87A, TMEM87B, TMEM91, TMEM92, TMEM94, TMEM97, TMEM9B, TMF1, TMOD3, TMPO, TMPPE, TMPRSS15, TMSB4X, TMTC3,
TMUB1, TMUB2, TMX1, TMX2, TMX3, TNC, TNF, TNFAIP1, TNFSF10, TNFSF14, TNIP2, TNK2, TNKS, TNKS2, TNNC2, TNNI3, TNNT1, TNPO1, TNPO2, TNPO3, TNRC6A, TNRC6B, TNS2, TNS4, TOE1,
TOGARAM1, TOLLIP, TOM1, TOM1L2, TOMM20, TOMM22, TOMM40, TOMM40L, TOMM5, TOMM6, TOMM7, TOMM70, TONSL, TOP1, TOP1MT, TOP2A, TOP3A, TOP3B, TOP6BL, TOPBP1, TOPORS, TOR1A, TOR1AIP1, TOR1AIP2, TOR1B,
TOR2A, TOR3A, TOX4, TP53, TP53BP1, TP53BP2, TP53I3, TP53INP1, TP53RK, TPCN1, TPD52, TPD52L2, TPGS1, TPGS2, TPI1, TPM1, TPM3, TPP1, TPP2, TPPP, TPR, TPRA1, TPRG1L, TPRKB, TPRN,
TPST1, TPT1, TPX2, TRA2A, TRABD, TRABD2A, TRADD, TRAF1, TRAF2, TRAF6, TRAF7, TRAFD1, TRAIP, TRAJ16, TRAK2, TRAM1, TRANK1, TRAP1, TRAPPC1, TRAPPC10, TRAPPC11, TRAPPC12, TRAPPC13, TRAPPC14, TRAPPC2,
TRAPPC2B, TRAPPC2L, TRAPPC3, TRAPPC4, TRAPPC5, TRAPPC6A, TRAPPC6B, TRAPPC8, TRBV16, TRDC, TRDJ3, TRDMT1, TREM1, TREX1, TREX2, TRIAP1, TRIB1, TRIB2, TRIB3, TRIM11, TRIM16, TRIM16L, TRIM2, TRIM23, TRIM25,
TRIM26, TRIM27, TRIM32, TRIM33, TRIM35, TRIM37, TRIM39, TRIM4, TRIM41, TRIM44, TRIM46, TRIM52, TRIM56, TRIM6, TRIM6-TRIM34, TRIM66, TRIM68, TRIM72, TRIP10, TRIP11, TRIP12, TRIP13, TRIP4, TRIQK, TRIR,
TRIT1, TRMO, TRMT1, TRMT10A, TRMT10B, TRMT10C, TRMT11, TRMT112, TRMT13, TRMT1L, TRMT2A, TRMT44, TRMT5, TRMT6, TRMT61A, TRMT61B, TRMU, TRNT1, TROAP, TRPC1, TRPC4, TRPC4AP, TRPM7, TRPT1, TRRAP,
TRUB1, TRUB2, TSACC, TSC1, TSC2, TSC22D4, TSEN15, TSEN2, TSEN34, TSFM, TSG101, TSGA10, TSHZ1, TSKU, TSLIG1, TSLIG2, TSLIG3A, TSLIG3B, TSLIG3C, TSN, TSNARE1, TSNAX, TSNAX-DISC1, TSNAXIP1, TSPAN10,
TSPAN17, TSPAN19, TSPAN2, TSPAN31, TSPAN33, TSPAN4, TSPOAP1, TSPYL1, TSPYL4, TSR1, TSR2, TSR3, TSSC4, TSSK6, TSTD1, TSTD2, TTBK1, TTBK2, TTC1, TTC13, TTC14, TTC16, TTC17, TTC19, TTC21A,
TTC23, TTC23L, TTC24, TTC27, TTC28, TTC31, TTC32, TTC33, TTC39B, TTC4, TTC5, TTC7A, TTC8, TTC9C, TTF1, TTF2, TTI1, TTI2, TTK, TTLL1, TTLL11, TTLL12, TTLL4, TTLL5, TTLL6,
TTPAL, TTYH2, TUBA1C, TUBA3D, TUBA4A, TUBB, TUBB2A, TUBB2B, TUBB4B, TUBD1, TUBE1, TUBG1, TUBG2, TUBGCP2, TUBGCP3, TUBGCP4, TUBGCP5, TUBGCP6, TUFM, TULP2, TULP3, TUSC2, TUT1, TUT7, TVP23B,
TWF1, TWF2, TWNK, TXLNA, TXLNG, TXN2, TXNDC12, TXNDC15, TXNDC16, TXNDC17, TXNDC5, TXNDC9, TXNL1, TXNL4A, TXNL4B, TXNRD1, TXNRD2, TYK2, TYMS, TYROBP, TYSND1, TYW1, TYW2, TYW3, TYW5,
TZMP1, U2AF1, U2AF1L4, U2AF2, U2SURP, UACA, UAP1, UAP1L1, UBA1, UBA2, UBA3, UBA5, UBA52, UBA6, UBAC1, UBAC2, UBALD1, UBALD2, UBAP1, UBAP2, UBAP2L, UBB, UBC, UBE2B, UBE2C,
UBE2D1, UBE2D2, UBE2D3, UBE2D4, UBE2F, UBE2F-SCLY, UBE2G1, UBE2G2, UBE2H, UBE2I, UBE2J2, UBE2K, UBE2L6, UBE2M, UBE2N, UBE2O, UBE2Q1, UBE2T, UBE2V1, UBE2V2, UBE2W, UBE2Z, UBE3A, UBE3B, UBE3D,
UBE4A, UBE4B, UBFD1, UBIAD1, UBL3, UBL5, UBL7, UBLCP1, UBN1, UBN2, UBOX5, UBP1, UBQLN1, UBQLN4, UBR1, UBR2, UBR4, UBR7, UBTD1, UBTF, UBXN1, UBXN11, UBXN2A, UBXN2B, UBXN4,
UBXN6, UBXN7, UBXN8, UCHL1, UCHL5, UCK1, UCKL1, UCP3, UEVLD, UFC1, UFD1, UFL1, UFM1, UFSP1, UFSP2, UGCG, UGDH, UGGT1, UGGT2, UHMK1, UIMC1, ULBP1, ULK2, ULK4, UMAD1,
UMPS, UNC13D, UNC45A, UNC50, UNC5CL, UNC79, UNC93B1, UNG, UNK, UPF1, UPF2, UPF3A, UPF3B, UPK3BL1, UPP2, UQCC1, UQCC2, UQCC3, UQCC4, UQCC6, UQCR10, UQCR11, UQCRB, UQCRC1, UQCRC2,
UQCRH, UQCRQ, URAD, URB1, URB2, URGCP, URM1, UROD, UROS, USB1, USE1, USF1, USF2, USF3, USH1G, USP1, USP10, USP13, USP14, USP15, USP16, USP19, USP20, USP21, USP24,
USP28, USP3, USP30, USP31, USP34, USP35, USP36, USP37, USP38, USP39, USP4, USP40, USP42, USP47, USP48, USP49, USP5, USP50, USP51, USP53, USP54, USP8, USP9X, USPL1, UTP11,
UTP14A, UTP15, UTP18, UTP20, UTP23, UTP25, UTP3, UTP4, UTP6, UTRN, UTS2B, UTS2R, UVRAG, UVSSA, UXT, VAC14, VAMP3, VAMP4, VAMP7, VAMP8, VANGL2, VAPA, VAPB, VARS1, VARS2,
VASH1, VASP, VAV3, VBP1, VCAM1, VCF1, VCF2, VCPIP1, VCPKMT, VDAC2, VDAC3, VEGFA, VEZF1, VEZT, VGLL4, VHL, VIM, VIPAS39, VIRMA, VKORC1, VMA12, VMA21, VMA22, VMAC, VMP1,
VNN2, VPS11, VPS13B, VPS13C, VPS13D, VPS16, VPS18, VPS25, VPS26B, VPS26C, VPS28, VPS29, VPS33A, VPS33B, VPS35, VPS35L, VPS36, VPS37A, VPS37B, VPS39, VPS41, VPS45, VPS4A, VPS4B, VPS50,
VPS51, VPS52, VPS53, VPS72, VPS8, VPS9D1, VRK1, VRK3, VRTN, VSIG10, VSIR, VTA1, VTI1A, VTI1B, VWA8, VXN, WAC, WAPL, WARS1, WARS2, WAS, WASF1, WASF2, WASHC2A, WASHC2C,
WASHC3, WASHC4, WASHC5, WASL, WBP1, WBP11, WBP1L, WBP2, WDCP, WDFY1, WDFY2, WDFY3, WDHD1, WDPCP, WDR11, WDR12, WDR13, WDR18, WDR20, WDR24, WDR25, WDR26, WDR27, WDR3, WDR31,
WDR33, WDR35, WDR36, WDR37, WDR38, WDR4, WDR41, WDR43, WDR45, WDR45B, WDR46, WDR47, WDR48, WDR5, WDR53, WDR54, WDR55, WDR59, WDR5B, WDR6, WDR62, WDR7, WDR70, WDR73, WDR74,
WDR75, WDR76, WDR77, WDR81, WDR82, WDR83, WDR83OS, WDR87, WDR89, WDR90, WDR91, WDR93, WDTC1, WFDC3, WHAMM, WHR1, WHRN, WIPF2, WIPI2, WIZ, WNK1, WNT6, WRAP53, WRAP73, WRN,
WRNIP1, WSB1, WSB2, WTAP, WWC1, WWOX, WWP2, WWTR1, XAB2, XKR6, XKR9, XPA, XPC, XPNPEP1, XPNPEP3, XPO1, XPO4, XPO5, XPO6, XPO7, XPOT, XPR1, XRCC1, XRCC2, XRCC3,
XRCC4, XRCC5, XRCC6, XRN1, XRN2, XRRA1, XTBD1, XXYLT1, XYLB, XYLT1, YAE1, YAF2, YAP1, YARS1, YARS2, YBEY, YBX1, YEATS2, YEATS4, YES1, YIF1A, YIPF2, YIPF3, YIPF4, YIPF5,
YIPF6, YIPF7, YJU2, YJU2B, YKT6, YLPM1, YME1L1, YRDC, YTHDC1, YTHDC2, YTHDF1, YTHDF2, YTHDF3, YWHAB, YWHAE, YWHAG, YWHAQ, YY1, YY1AP1, ZAR1L, ZBED11, ZBED5, ZBED6, ZBED8, ZBED8L,
ZBTB1, ZBTB11, ZBTB14, ZBTB17, ZBTB18, ZBTB20, ZBTB21, ZBTB26, ZBTB3, ZBTB34, ZBTB35, ZBTB37, ZBTB39, ZBTB40, ZBTB41, ZBTB43, ZBTB44, ZBTB45, ZBTB48, ZBTB49, ZBTB5, ZBTB6, ZBTB7A, ZBTB7B, ZBTB9,
ZC2HC1C, ZC3H10, ZC3H11A, ZC3H11D, ZC3H12C, ZC3H13, ZC3H14, ZC3H15, ZC3H18, ZC3H3, ZC3H6, ZC3H7A, ZC3HAV1L, ZC3HC1, ZC4H2, ZCCHC10, ZCCHC14, ZCCHC17, ZCCHC4, ZCCHC7, ZCCHC8, ZCCHC9, ZCRB1, ZCWPW1, ZCWPW2,
ZDHHC12, ZDHHC14, ZDHHC16, ZDHHC17, ZDHHC23, ZDHHC3, ZDHHC4, ZDHHC5, ZDHHC6, ZDHHC7, ZEB1, ZER1, ZFAND1, ZFAND2A, ZFAND4, ZFAT, ZFC3H1, ZFHX2, ZFP1, ZFP14, ZFP2, ZFP28, ZFP3, ZFP37, ZFP41,
ZFP62, ZFP64, ZFP69B, ZFP82, ZFP90, ZFP91, ZFP91-CNTF, ZFPL1, ZFPM2, ZFR, ZFTRAF1, ZFX, ZFYVE1, ZFYVE19, ZFYVE21, ZFYVE26, ZFYVE27, ZFYVE28, ZGPAT, ZGRF1, ZHX1, ZHX1-C8orf76, ZIK1, ZKSCAN1, ZKSCAN2,
ZKSCAN3, ZKSCAN4, ZKSCAN5, ZKSCAN8, ZMAT2, ZMAT3, ZMAT5, ZMIZ2, ZMPSTE24, ZMYM1, ZMYM4, ZMYM6, ZMYND12, ZMYND15, ZMYND19, ZMYND8, ZNF10, ZNF100, ZNF106, ZNF107, ZNF112, ZNF117, ZNF12, ZNF121, ZNF133,
ZNF134, ZNF135, ZNF136, ZNF138, ZNF140, ZNF141, ZNF142, ZNF143, ZNF146, ZNF148, ZNF155, ZNF16, ZNF160, ZNF165, ZNF169, ZNF17, ZNF174, ZNF175, ZNF177, ZNF18, ZNF180, ZNF181, ZNF182, ZNF184, ZNF185,
ZNF189, ZNF19, ZNF195, ZNF197, ZNF2, ZNF200, ZNF202, ZNF205, ZNF207, ZNF211, ZNF212, ZNF213, ZNF219, ZNF221, ZNF222, ZNF223, ZNF224, ZNF225, ZNF226, ZNF227, ZNF23, ZNF230, ZNF232, ZNF233, ZNF234,
ZNF235, ZNF236, ZNF239, ZNF24, ZNF25, ZNF250, ZNF251, ZNF253, ZNF256, ZNF26, ZNF260, ZNF263, ZNF264, ZNF266, ZNF267, ZNF268, ZNF273, ZNF274, ZNF276, ZNF277, ZNF281, ZNF282, ZNF283, ZNF286A, ZNF287,
ZNF292, ZNF3, ZNF300, ZNF302, ZNF304, ZNF316, ZNF317, ZNF32, ZNF320, ZNF321P, ZNF324, ZNF324B, ZNF326, ZNF329, ZNF331, ZNF333, ZNF335, ZNF337, ZNF33A, ZNF33B, ZNF34, ZNF343, ZNF345, ZNF346, ZNF35,
ZNF350, ZNF354A, ZNF354B, ZNF354C, ZNF367, ZNF37A, ZNF383, ZNF384, ZNF391, ZNF394, ZNF396, ZNF397, ZNF398, ZNF407, ZNF408, ZNF41, ZNF410, ZNF414, ZNF416, ZNF417, ZNF418, ZNF419, ZNF425, ZNF426, ZNF429,
ZNF43, ZNF430, ZNF432, ZNF436, ZNF44, ZNF444, ZNF445, ZNF446, ZNF449, ZNF45, ZNF451, ZNF460, ZNF461, ZNF473, ZNF48, ZNF484, ZNF485, ZNF487, ZNF490, ZNF492, ZNF493, ZNF496, ZNF500, ZNF501, ZNF502,
ZNF503, ZNF506, ZNF507, ZNF510, ZNF511, ZNF511-PRAP1, ZNF512, ZNF512B, ZNF513, ZNF514, ZNF517, ZNF518A, ZNF519, ZNF524, ZNF526, ZNF527, ZNF528, ZNF529, ZNF530, ZNF543, ZNF544, ZNF546, ZNF547, ZNF548, ZNF549,
ZNF550, ZNF551, ZNF552, ZNF554, ZNF556, ZNF557, ZNF558, ZNF559, ZNF561, ZNF562, ZNF564, ZNF565, ZNF566, ZNF567, ZNF568, ZNF569, ZNF570, ZNF571, ZNF572, ZNF573, ZNF576, ZNF579, ZNF580, ZNF581, ZNF582,
ZNF584, ZNF585A, ZNF585B, ZNF586, ZNF587, ZNF587B, ZNF589, ZNF592, ZNF593, ZNF594, ZNF595, ZNF596, ZNF597, ZNF598, ZNF599, ZNF605, ZNF607, ZNF610, ZNF613, ZNF614, ZNF616, ZNF619, ZNF620, ZNF621, ZNF622,
ZNF623, ZNF624, ZNF627, ZNF628, ZNF629, ZNF630, ZNF639, ZNF646, ZNF649, ZNF653, ZNF654, ZNF655, ZNF660, ZNF667, ZNF668, ZNF669, ZNF670, ZNF670-ZNF695, ZNF671, ZNF674, ZNF675, ZNF677, ZNF678, ZNF680, ZNF682,
ZNF684, ZNF687, ZNF688, ZNF689, ZNF691, ZNF692, ZNF695, ZNF696, ZNF697, ZNF7, ZNF707, ZNF708, ZNF709, ZNF71, ZNF713, ZNF718, ZNF721, ZNF724, ZNF726, ZNF727, ZNF729, ZNF730, ZNF736, ZNF738, ZNF74,
ZNF740, ZNF746, ZNF747, ZNF749, ZNF75A, ZNF75D, ZNF76, ZNF764, ZNF765, ZNF766, ZNF768, ZNF77, ZNF770, ZNF772, ZNF773, ZNF774, ZNF775, ZNF776, ZNF778, ZNF780B, ZNF782, ZNF783, ZNF784, ZNF785, ZNF786,
ZNF787, ZNF789, ZNF79, ZNF790, ZNF791, ZNF793, ZNF8, ZNF800, ZNF805, ZNF808, ZNF81, ZNF814, ZNF816, ZNF821, ZNF829, ZNF830, ZNF831, ZNF837, ZNF839, ZNF84, ZNF841, ZNF843, ZNF846, ZNF85, ZNF850,
ZNF852, ZNF862, ZNF865, ZNF875, ZNF891, ZNF90, ZNF92, ZNF93, ZNF98, ZNF99, ZNFX1, ZNG1C, ZNG1E, ZNHIT1, ZNHIT2, ZNHIT3, ZNHIT6, ZNRD2, ZNRF1, ZNRF2, ZPLD1, ZPR1, ZRANB2, ZRANB3, ZRSR2,
ZSCAN1, ZSCAN10, ZSCAN12, ZSCAN16, ZSCAN2, ZSCAN20, ZSCAN21, ZSCAN22, ZSCAN23, ZSCAN25, ZSCAN26, ZSCAN29, ZSCAN30, ZSCAN32, ZSCAN5A, ZSCAN9, ZSWIM1, ZSWIM3, ZSWIM6, ZSWIM7, ZSWIM8, ZSWIM9, ZUP1, ZW10, ZWILCH,
ZWINT, ZXDC, ZYX, ZZEF1, ZZZ3
